# epidermolysis bullosa simplex 5A Ogna type

Organism: Homo sapiens
Source: Rat Genome Database disease ontology annotations
Evidence codes: EXP inferred from experiment; IAGP association of genotype and phenotype; ISS sequence or structural similarity

An epidermolysis bullosa simplex characterized by skin blisters originating in the deepest areas of the basal cell cytoplasm just above the hemidesmosomes, skin bruising and that has material basis in heterozygous mutation in the PLEC1 gene on chromosome 8q24.

Genes annotated directly (1):
- PLEC (plectin): EXP from CTD; IAGP from OMIM; IAGP from ClinVar PMID:10652002; 13 more

Identifier: DOID:0060736
Synonyms: EBS5A; EBS-O; EBSOG; Ebs-Og; epidermolysis bullosa simplex 1; epidermolysis bullosa simplex Ogna type
Parent terms: is a autosomal dominant disease; is a epidermolysis bullosa simplex
